maintenance of meiotic sister chromatid cohesion
Saccharomyces cerevisiae S288C, Gene Ontology annotations

The process in which the association between sister chromatids of a replicated chromosome is maintained as chromosomes condense, attach to the spindle in a bipolar orientation, and congress to the metaphase plate during a meiotic cell cycle.

Identifier: GO:0034090
Parent terms: is a maintenance of sister chromatid cohesion; part of meiotic sister chromatid cohesion
Aspect: biological process
Evidence codes: IMP mutant phenotype

Genes annotated directly (3):
- CHL4 (Chl4p): involved in, IMP PMID:14752166
- IML3 (Iml3p): involved in, IMP PMID:14752166
- SGO1 (Sgo1p): involved in, IMP PMID:14752166
